Organism: Homo sapiens
Source: DSigDB
Evidence: text mining of abstracts

Genes named with it (2):
- DDR2 (discoidin domain receptor tyrosine kinase 2): PMID 21669227, 24031472, 23345517, 20211650, 22096991, 24747042
- TAF8 (TATA-box binding protein associated factor 8): PMID 24747042, 22155911, 21373931, 21178503, 22190713, 24047739

Compound: Brivudine
